# naris

Organism: Mus musculus
Source: Alliance of Genome Resources curated wild-type expression
Aspect: anatomical structure

Genes expressed here (323):
- Abhd2: (TS23, RNA in situ) PMID:21267068
- Abtb2: (TS23, RNA in situ) PMID:21267068
- Acot1: (TS23, RNA in situ) PMID:21267068
- Acot6: (TS23, RNA in situ) PMID:21267068
- Acsl1: (TS23, RNA in situ) PMID:21267068
- Adamts19: (TS23, RNA in situ) PMID:21267068
- Adgrg1: (TS23, RNA in situ) PMID:21267068
- Adh1: (TS23, RNA in situ) PMID:21267068
- Adra2a: (TS22, RNA in situ) PMID:9415717; (TS23, RNA in situ) PMID:21267068
- Adrb2: (TS23, RNA in situ) PMID:21267068
- Adrm1: (TS23, RNA in situ) PMID:21267068
- Ahcyl2: (TS23, RNA in situ) PMID:21267068
- Aldh3b2: (TS23, RNA in situ) PMID:21267068
- Aldh6a1: (TS23, RNA in situ) PMID:21267068
- Alox15: (TS23, RNA in situ) PMID:21267068
- Angptl1: (TS23, RNA in situ) PMID:21267068
- Ankrd6: (TS23, RNA in situ) PMID:21267068
- Anxa8: (TS23, RNA in situ) PMID:21267068
- Ap1m2: (TS23, RNA in situ) PMID:21267068
- Apba2: (TS23, RNA in situ) PMID:21267068
- Apex1: (TS23, RNA in situ) PMID:21267068
- Aqp1: (TS23, RNA in situ) PMID:21267068
- Arhgef19: (TS23, RNA in situ) PMID:21267068
- Arl8b: (TS23, RNA in situ) PMID:21267068
- Atp1a2: (TS23, RNA in situ) PMID:21267068
- Atp6v0a2: (TS23, RNA in situ) PMID:21267068
- Atp6v0a4: (TS23, RNA in situ) PMID:21267068
- Atp6v1b1: (TS23, RNA in situ) PMID:21267068
- Atp6v1b2: (TS23, RNA in situ) PMID:21267068
- Bag4: (TS23, RNA in situ) PMID:21267068
- Baiap2l1 (BAI1-associated protein 2-like 1): (TS23, RNA in situ) PMID:21267068
- Bbs9: (TS23, RNA in situ) PMID:21267068
- BC006965: (TS23, RNA in situ) PMID:21267068
- Bcl11a: (TS23, RNA in situ) PMID:21267068
- Bcl9l: (TS23, RNA in situ) PMID:21267068
- Bdh1: (TS23, RNA in situ) PMID:21267068
- Bspry: (TS23, RNA in situ) PMID:21267068
- Bub1: (TS23, RNA in situ) PMID:21267068
- Cachd1: (TS23, RNA in situ) PMID:21267068
- Cadps2: (TS23, RNA in situ) PMID:21267068
- Card14 (caspase recruitment domain family, member 14): (TS23, RNA in situ) PMID:21267068
- Casp6: (TS23, RNA in situ) PMID:21267068
- Cblc: (TS23, RNA in situ) PMID:21267068
- Ccdc187: (TS23, RNA in situ) PMID:21267068
- Cdcp1: (TS23, RNA in situ) PMID:21267068
- Cdh23 (cadherin related 23 (otocadherin)): (TS23, RNA in situ) PMID:21267068
- Cdhr1: (TS23, RNA in situ) PMID:21267068
- Cdk5rap1: (TS23, RNA in situ) PMID:21267068
- Cers4: (TS23, RNA in situ) PMID:21267068
- Ces2b: (TS23, RNA in situ) PMID:21267068
- Cetn3 (centrin 3): (TS23, RNA in situ) PMID:21267068
- Chst12: (TS23, RNA in situ) PMID:21267068
- Clca3a1: (TS23, RNA in situ) PMID:21267068
- Clcn2: (TS23, RNA in situ) PMID:21267068
- Cldn4 (claudin 4): (TS23, RNA in situ) PMID:21267068
- Clint1: (TS23, RNA in situ) PMID:21267068
- Clmn: (TS23, RNA in situ) PMID:21267068
- Cmtm5: (TS23, RNA in situ) PMID:21267068
- Col17a1: (TS23, RNA in situ) PMID:21267068
- Col18a1: (TS23, RNA in situ) PMID:21267068
- Col8a1: (TS23, RNA in situ) PMID:21267068
- Col9a1 (collagen, type IX, alpha 1): (TS23, RNA in situ) PMID:21267068
- Colec12: (TS23, RNA in situ) PMID:21267068
- Copb1: (TS23, RNA in situ) PMID:21267068
- Cpm: (TS23, RNA in situ) PMID:21267068
- Cpne7: (TS23, RNA in situ) PMID:21267068
- Crlf1: (TS23, RNA in situ) PMID:21267068
- Cthrc1: (TS23, RNA in situ) PMID:21267068
- Cx3cl1: (TS23, RNA in situ) PMID:21267068
- Cxxc4: (TS23, RNA in situ) PMID:21267068
- Cyld: (TS23, RNA in situ) PMID:21267068
- Cyp4a12a: (TS23, RNA in situ) PMID:21267068
- Cytl1: (TS23, RNA in situ) PMID:21267068
- Dab1: (TS23, RNA in situ) PMID:21267068
- Dach2: (TS22, RNA in situ) PMID:11287190
- Dad1: (TS23, RNA in situ) PMID:21267068
- Dbr1 (debranching RNA lariats 1): (TS23, RNA in situ) PMID:21267068
- Dcps: (TS23, RNA in situ) PMID:21267068
- Ddhd1: (TS23, RNA in situ) PMID:21267068
- Dgka: (TS23, RNA in situ) PMID:21267068
- Dis3l2: (TS23, RNA in situ) PMID:21267068
- Dnajc18: (TS23, RNA in situ) PMID:21267068
- Dsc2 (desmocollin 2): (TS23, RNA in situ) PMID:21267068
- Dsp: (TS23, RNA in situ) PMID:21267068
- Dusp6: (TS23, RNA in situ) PMID:21267068; (TS22, RNA in situ) PMID:11960712
- Dynlt3: (TS23, RNA in situ) PMID:21267068
- E330013P04Rik: (TS23, RNA in situ) PMID:21267068
- Ebi3: (TS23, RNA in situ) PMID:21267068
- Ece1: (TS23, RNA in situ) PMID:21267068
- Eloc: (TS23, RNA in situ) PMID:21267068
- Emb (embigin): (TS23, RNA in situ) PMID:21267068
- Entpd5 (ectonucleoside triphosphate diphosphohydrolase 5): (TS23, RNA in situ) PMID:21267068
- Eola1: (TS23, RNA in situ) PMID:21267068
- Epha3: (TS23, RNA in situ) PMID:21267068
- Eppk1: (TS23, RNA in situ) PMID:21267068
- Eps8l2: (TS23, RNA in situ) PMID:21267068
- Ermp1: (TS23, RNA in situ) PMID:21267068
- F11r: (TS23, RNA in situ) PMID:21267068
- Fabp5: (TS23, RNA in situ) PMID:21267068
- Fam110d: (TS23, RNA in situ) PMID:21267068
- Fastkd5: (TS23, RNA in situ) PMID:21267068
- Fbln2: (TS23, RNA in situ) PMID:21267068
- Fbxo4: (TS23, RNA in situ) PMID:21267068
- Fcgrt: (TS23, RNA in situ) PMID:21267068
- Fdps: (TS23, RNA in situ) PMID:21267068
- Fermt1: (TS23, RNA in situ) PMID:21267068
- Fgf8: (TS21, RNA in situ) PMID:41253813
- Fgfbp1: (TS23, RNA in situ) PMID:21267068
- Fgfr2: (TS22, RNA in situ) PMID:8393815
- Fgfr4: (TS23, RNA in situ) PMID:21267068
- Fgfrl1: (TS23, RNA in situ) PMID:21267068
- Fibin: (TS23, RNA in situ) PMID:21267068
- Fmod (fibromodulin): (TS23, RNA in situ) PMID:21267068
- Foxd2: (TS23, RNA in situ) PMID:21267068
- Foxq1 (forkhead box Q1): (TS23, RNA in situ) PMID:21267068
- Frk: (TS23, RNA in situ) PMID:21267068
- Fst: (TS23, RNA in situ) PMID:21267068
- Fzr1: (TS23, RNA in situ) PMID:21267068
- Gaa: (TS23, RNA in situ) PMID:21267068
- Gabrd: (TS23, RNA in situ) PMID:21267068
- Gask1a: (TS23, RNA in situ) PMID:21267068
- Gcat: (TS23, RNA in situ) PMID:21267068
- Gfpt2: (TS23, RNA in situ) PMID:21267068
- Gjb3: (TS23, RNA in situ) PMID:21267068
- Gpa33: (TS23, RNA in situ) PMID:21267068
- Gpr19: (TS23, RNA in situ) PMID:21267068
- Gprc5a: (TS23, RNA in situ) PMID:21267068
- Gpx7: (TS23, RNA in situ) PMID:21267068
- Grhl2: (TS23, RNA in situ) PMID:21267068
- H2-T22: (TS23, RNA in situ) PMID:21267068
- Hap1: (TS23, RNA in situ) PMID:21267068
- Haus4: (TS23, RNA in situ) PMID:21267068
- Hdgf: (TS23, RNA in situ) PMID:21267068
- Hip1r (huntingtin interacting protein 1 related): (TS23, RNA in situ) PMID:21267068
- Hook2: (TS23, RNA in situ) PMID:21267068
- Hras: (TS23, RNA in situ) PMID:21267068
- Ifnlr1: (TS23, RNA in situ) PMID:21267068
- Igsf9 (immunoglobulin superfamily, member 9): (TS23, RNA in situ) PMID:21267068
- Ikbke: (TS23, RNA in situ) PMID:21267068
- Ing4: (TS23, RNA in situ) PMID:21267068
- Inhba: (TS23, RNA in situ) PMID:21267068
- Iqsec1: (TS23, RNA in situ) PMID:21267068
- Irf6: (TS21, RNA in situ) PMID:16245336; (TS23, RNA in situ) PMID:21267068
- Itga3: (TS23, RNA in situ) PMID:21267068
- Itgb4: (TS23, RNA in situ) PMID:21267068
- Jag2: (TS23, RNA in situ) PMID:21267068
- Kank1: (TS23, RNA in situ) PMID:21267068
- Kcnmb1: (TS23, RNA in situ) PMID:21267068
- Kdelr3: (TS23, RNA in situ) PMID:21267068
- Kitl: (TS23, RNA in situ) PMID:21267068
- Klf15: (TS23, RNA in situ) PMID:21267068
- Klk10: (TS23, RNA in situ) PMID:21267068
- Kremen2: (TS23, RNA in situ) PMID:21267068
- Krt10: (TS23, RNA in situ) PMID:21267068
- Krt13: (TS23, RNA in situ) PMID:21267068
- Krt14: (TS23, RNA in situ) PMID:21267068
- Krt15: (TS23, RNA in situ) PMID:21267068
- Krt16: (TS23, RNA in situ) PMID:21267068
- Krt18: (TS23, RNA in situ) PMID:21267068
- Krt23: (TS23, RNA in situ) PMID:21267068
- Krt25 (keratin 25): (TS23, RNA in situ) PMID:21267068
- Krt4: (TS23, RNA in situ) PMID:21267068
- Krt7 (keratin 7): (TS23, RNA in situ) PMID:21267068
- Lama3: (TS23, RNA in situ) PMID:21267068
- Lama5: (TS23, RNA in situ) PMID:21267068
- Lamc2: (TS23, RNA in situ) PMID:21267068
- Lars1: (TS23, RNA in situ) PMID:21267068
- Ldlrap1: (TS23, RNA in situ) PMID:21267068
- Lgi2: (TS23, RNA in situ) PMID:21267068
- Limk2: (TS23, RNA in situ) PMID:21267068
- Lipg: (TS23, RNA in situ) PMID:21267068
- Lmo4: (TS23, RNA in situ) PMID:21267068
- Lpar4: (TS23, RNA in situ) PMID:21267068
- Lsr: (TS23, RNA in situ) PMID:21267068
- Ltv1: (TS23, RNA in situ) PMID:21267068
- Ly6d: (TS23, RNA in situ) PMID:21267068
- Lypd1: (TS23, RNA in situ) PMID:21267068
- Lypd3: (TS23, RNA in situ) PMID:21267068
- Mall: (TS23, RNA in situ) PMID:21267068
- Map3k1: (TS23, RNA in situ) PMID:21267068
- Map3k5: (TS23, RNA in situ) PMID:21267068
- Mapk13: (TS23, RNA in situ) PMID:21267068
- Mapkapk3: (TS23, RNA in situ) PMID:21267068
- Mdfi: (TS23, RNA in situ) PMID:21267068
- Melk: (TS23, RNA in situ) PMID:21267068
- Metrnl: (TS23, RNA in situ) PMID:21267068
- Mgst1: (TS23, RNA in situ) PMID:21267068
- Mia: (TS23, RNA in situ) PMID:21267068
- Mindy2: (TS23, RNA in situ) PMID:21267068
- Mir203: (TS23, RNA in situ) PMID:21267068
- Mir27b: (TS23, RNA in situ) PMID:21267068
- Mir291a: (TS23, RNA in situ) PMID:21267068
- Mocos: (TS23, RNA in situ) PMID:21267068
- Mpz: (TS23, RNA in situ) PMID:21267068
- Mvk: (TS23, RNA in situ) PMID:21267068
- Myb: (TS23, RNA in situ) PMID:21267068
- Myh9: (TS23, RNA in situ) PMID:21267068
- Nans (N-acetylneuraminic acid synthase (sialic acid synthase)): (TS23, RNA in situ) PMID:21267068
- Nbl1: (TS23, RNA in situ) PMID:21267068
- Ndrg1: (TS23, RNA in situ) PMID:21267068
- Ndrg2 (N-myc downstream regulated gene 2): (TS23, RNA in situ) PMID:21267068
- Nectin4: (TS23, RNA in situ) PMID:21267068
- Negr1: (TS21, RNA in situ) PMID:39349721
- Neo1: (TS22, RNA in situ) PMID:9441666; (TS26, RNA in situ) PMID:9441666; 4 more
- Nexmif: (TS23, RNA in situ) PMID:21267068
- Nfkb1: (TS23, RNA in situ) PMID:21267068
- Nfkbia: (TS23, RNA in situ) PMID:21267068
- Nop14: (TS23, RNA in situ) PMID:21267068
- Ntf3: (TS21, knock-in reporter) PMID:8922422
- Ntmt2: (TS21, RNA in situ) PMID:39349721
- Opcml: (TS21, RNA in situ) PMID:39349721
- Orai2: (TS23, RNA in situ) PMID:21267068
- Otx1: (TS23, RNA in situ) PMID:21267068
- Otx2: (TS23, RNA in situ) PMID:21267068
- Ovol1: (TS23, RNA in situ) PMID:21267068
- Pabpc6: (TS23, RNA in situ) PMID:21267068
- Papss2: (TS23, RNA in situ) PMID:21267068
- Parm1: (TS23, RNA in situ) PMID:21267068
- Pax3: (TS23, RNA in situ) PMID:21267068; (TS21, RNA in situ) PMID:41253813
- Pax7: (TS21, RNA in situ) PMID:41253813
- Pbk: (TS23, RNA in situ) PMID:21267068
- Pcp4: (TS23, RNA in situ) PMID:21267068
- Pde3a: (TS23, RNA in situ) PMID:21267068
- Pde9a: (TS23, RNA in situ) PMID:21267068
- Pdgfc: (TS23, RNA in situ) PMID:21267068
- Phf6: (TS23, RNA in situ) PMID:21267068
- Phyhip: (TS23, RNA in situ) PMID:21267068
- Pithd1: (TS23, RNA in situ) PMID:21267068
- Pkp1: (TS23, RNA in situ) PMID:21267068
- Plch2: (TS23, RNA in situ) PMID:21267068
- Plekha4: (TS23, RNA in situ) PMID:21267068
- Plekhg3: (TS23, RNA in situ) PMID:21267068
- Plxnb2: (TS23, RNA in situ) PMID:21267068
- Podn: (TS23, RNA in situ) PMID:21267068
- Pof1b: (TS23, RNA in situ) PMID:21267068
- Pop4: (TS23, RNA in situ) PMID:21267068
- Pou3f3 (POU domain, class 3, transcription factor 3): (TS21, RNA in situ) PMID:41253813
- Ppfia3: (TS23, RNA in situ) PMID:21267068
- Ppl: (TS23, RNA in situ) PMID:21267068
- Prickle1: (TS23, RNA in situ) PMID:21267068
- Prkar1b (protein kinase, cAMP dependent regulatory, type I beta): (TS23, RNA in situ) PMID:21267068
- Prxl2a: (TS23, RNA in situ) PMID:21267068
- Psapl1: (TS23, RNA in situ) PMID:21267068
- Psma1: (TS23, RNA in situ) PMID:21267068
- Psmd12: (TS23, RNA in situ) PMID:21267068
- Psmd8: (TS23, RNA in situ) PMID:21267068
- Pwwp3a: (TS23, RNA in situ) PMID:21267068
- Rab28: (TS23, RNA in situ) PMID:21267068
- Rassf9: (TS23, RNA in situ) PMID:21267068
- Rdh10: (TS23, RNA in situ) PMID:21267068
- Rhov: (TS23, RNA in situ) PMID:21267068
- Ripk4: (TS23, RNA in situ) PMID:21267068
- Rnf138: (TS23, RNA in situ) PMID:21267068
- Rspo2: (TS23, RNA in situ) PMID:21267068
- S100a16: (TS23, RNA in situ) PMID:21267068
- Sack1a: (TS23, RNA in situ) PMID:21267068
- Sdcbp: (TS23, RNA in situ) PMID:21267068
- Sema3d: (TS23, RNA in situ) PMID:21267068
- Sema3e: (TS23, RNA in situ) PMID:21267068
- Serpinb1b: (TS23, RNA in situ) PMID:21267068
- Serpinb6b (serine (or cysteine) peptidase inhibitor, clade B, member 6b): (TS23, RNA in situ) PMID:21267068
- Shh: (TS21, RNA in situ) PMID:41253813
- Shtn1: (TS23, RNA in situ) PMID:21267068
- Sik1: (TS23, RNA in situ) PMID:21267068
- Slc35f2: (TS23, RNA in situ) PMID:21267068
- Slc38a7: (TS23, RNA in situ) PMID:21267068
- Slc6a2: (TS23, RNA in situ) PMID:21267068
- Slc7a10 (solute carrier family 7 (cationic amino acid transporter, y+ system), member 10): (TS23, RNA in situ) PMID:21267068
- Smoc1: (TS23, RNA in situ) PMID:21267068
- Snx5: (TS23, RNA in situ) PMID:21267068
- Sox9: (TS23, RNA in situ) PMID:21267068
- Spry4: (TS23, RNA in situ) PMID:21267068
- Sptlc3: (TS23, RNA in situ) PMID:21267068
- Srprb: (TS23, RNA in situ) PMID:21267068
- Ssr1: (TS23, RNA in situ) PMID:21267068
- Stard3nl: (TS23, RNA in situ) PMID:21267068
- Stk38: (TS23, RNA in situ) PMID:21267068
- Stxbp2: (TS23, RNA in situ) PMID:21267068
- Sult1c2: (TS23, RNA in situ) PMID:21267068
- Sult2b1: (TS23, RNA in situ) PMID:21267068
- Synpo: (TS23, RNA in situ) PMID:21267068
- Taco1: (TS23, RNA in situ) PMID:21267068
- Tbc1d8: (TS23, RNA in situ) PMID:21267068
- Tfip11: (TS23, RNA in situ) PMID:21267068
- Tgfa: (TS23, RNA in situ) PMID:21267068
- Tgfbi: (TS23, RNA in situ) PMID:21267068
- Tgm2: (TS23, RNA in situ) PMID:21267068
- Thbs1: (TS23, RNA in situ) PMID:21267068
- Tiam1: (TS23, RNA in situ) PMID:21267068
- Tmbim1: (TS23, RNA in situ) PMID:21267068
- Tmc1: (TS23, RNA in situ) PMID:21267068
- Tmem26: (TS21, RNA in situ) PMID:21980401
- Tmem50b: (TS23, RNA in situ) PMID:21267068
- Tmem79 (transmembrane protein 79): (TS23, RNA in situ) PMID:21267068
- Tmem97: (TS23, RNA in situ) PMID:21267068
- Tnfaip2: (TS23, RNA in situ) PMID:21267068
- Tnfsf4: (TS23, RNA in situ) PMID:21267068
- Tnnc1: (TS23, RNA in situ) PMID:21267068
- Tom1l1: (TS23, RNA in situ) PMID:21267068
- Tonsl: (TS23, RNA in situ) PMID:21267068
- Tram2: (TS23, RNA in situ) PMID:21267068
- Trp63: (TS23, RNA in situ) PMID:21267068
- Tspan3 (tetraspanin 3): (TS23, RNA in situ) PMID:21267068
- Tyro3: (TS23, RNA in situ) PMID:21267068
- U2af1: (TS23, RNA in situ) PMID:21267068
- U2af2: (TS23, RNA in situ) PMID:21267068
- Ube2e1: (TS23, RNA in situ) PMID:21267068
- Uchl4: (TS23, RNA in situ) PMID:21267068
- Uchl5: (TS23, RNA in situ) PMID:21267068
- Unc5c: (TS23, RNA in situ) PMID:21267068
- Unc5cl: (TS23, RNA in situ) PMID:21267068
- Usp25: (TS23, RNA in situ) PMID:21267068
- Vezt (vezatin, adherens junctions transmembrane protein): (TS23, RNA in situ) PMID:21267068
- Vill: (TS23, RNA in situ) PMID:21267068
- Wnt3: (TS21, RNA in situ) PMID:41253813
- Wnt5a: (TS21, RNA in situ) PMID:41253813
- Wnt6: (TS21, RNA in situ) PMID:41253813
- Wrnip1: (TS23, RNA in situ) PMID:21267068
- Zbtb7b: (TS23, RNA in situ) PMID:21267068
- Zbtb7c: (TS23, RNA in situ) PMID:21267068
- Zc3h18: (TS23, RNA in situ) PMID:21267068
- Zfp469: (TS23, RNA in situ) PMID:21267068
- Zfp553: (TS23, RNA in situ) PMID:21267068

Further genes annotated to more specific terms (151):
Dsg2, Bnip3, Rps27l, Uqcrh, Grb7, C9orf72, Ide, Bambi, Tnfrsf21, Wscd1, Krt6a, Pomt2, Kif13a, Ankrd35, Prom2, Cldn11, Pfkp, Lipm, Cant1, Adam10, Gclc, Pdzk1ip1, Spred2, Entpd3, Rora,
Por, Zcchc7, Klk13, Gltp, Sprr1a, Eps8l1, Mov10, Nuak2, Notch1, Syt1, Cxadr, Calcr, Pnp, Krt80, Slc6a15, Tmtc2, Ccdc3, Dlx1, Acvr1b, Serinc5, Barx2, Cd200, Bmp4, Asprv1, Ccno,
Erbb2, Prkci, Ecm2, Erbb3, Atp8a1, Pdcd4, Capg, Edaradd, Wdpcp, Trim29, Lmod3, Pdgfa, Serpinb5, Fras1, Arf4, Brme1, Ehf, Smarcd2, Thy1, Six3os1, Tpd52, Cep83, Cluh, Pde8b, Hopx,
Sbsn, Stk10, Ctnna2, Far2, Nherf1, Crabp2, Mtcl1, Tmprss11d, Rev3l, Phlda1, Aox4, Firre, Esrp2, Ttc39c, Hpn, Myh14, Dmkn, Ltbp2, Abhd14b, Scn5a, Tmem184a, Scube3, Tmem132c, Kyat1, Epb41l4a,
Krt73, Nckap5, Them5, Ppargc1a, Ptpn3, Rab38, Jup, Ier3ip1, Hspa4l, 2900026A02Rik, Art1, Kcnmb4, Gsta4, Lpl, Pla2g7, Cnfn, Myc, Vav3, Btbd3, Fam81a, Nedd9, Emp2, Ncapg, Zfp219, Dll1,
Ppm1l, Grhl1, Dmrt2, Ttc22, Hs6st1, Cobl, Sorl1, Hsd17b11, Trim2, Cyp2f2, Fat2, Actl6a, Col13a1, Plekha1, Utrn, Glb1l2, Epcam, Tgm1, Rab27b, Exo1, Fezf1, Krt19, Has3, Snx31, Lgals7,
Large2

Identifier: EMAPA:17847
Parent terms: part of nose
Child terms with annotated genes: external naris (116); posterior naris (25); primary choana (4); anterior naris (143); naris epithelium (72)
